positive regulation of hydrolase activity (GO:0051345)
Caenorhabditis elegans, WormEnrichr library Coexpression Predicted GO Biological Process 2018

Set type: genes predicted for the term from their co-expression with genes already linked to it

Genes (200):
lin-5, efa-6, ani-2, puf-8, sin-3, hrde-1, rod-1, Y57A10A.31, ubq-1, dagl-2, imb-3, chc-1, cogc-1, M04F3.5, rga-3, spd-2, npp-10, such-1, vps-18, uba-2, sec-8, wrn-1, xpd-1, wee-1.3, him-6,
lin-13, ama-1, coh-4, scc-3, marc-6, taf-6.2, pold-1, cpsf-1, msh-6, xpb-1, let-711, gex-3, npp-6, ints-1, kin-4, C01F1.6, gld-4, R06F6.8, usp28, F44E7.4, apr-1, parg-1, drp-1, golg-2, inpp-5K,
nprt-1, vps-35, xpo-7, vps-16, let-363, rgr-1, mat-1, ced-3, prp-8, zwl-1, polq-1, F25G6.9, F26F2.7, glp-1, tbc-9, mrp-7, pgap-1, mrp-4, ints-2, ubr-5, sqv-6, rme-8, npp-15, thoc-1, rpn-2,
rrf-3, hira-1, catp-6, smgl-1, spd-5, cua-1, hcp-1, uba-1, K12D12.5, htp-3, cku-70, crml-1, tat-3, klp-19, cept-2, ufd-3, met-2, snf-6, rict-1, npp-9, psme-4, clk-2, isw-1, ego-1, Y48C3A.20,
hpo-11, pole-1, let-765, npp-3, cand-1, znfx-1, vps-11, T16G12.6, gla-3, gop-1, mlst-8, cye-1, hsp-90, exos-4.2, hsr-9, him-1, tbck-1, ocrl-1, ced-7, tra-2, cpg-1, nmy-2, ima-2, nos-1, egl-45,
pam-1, czw-1, gfat-1, vps-15, cmtr-1, dhhc-8, ubr-1, hecd-1, smgl-2, cul-3, lex-1, ntl-2.2, gcn-2, tbcd-1, eel-1, zyg-12, trr-1, immt-2, zyg-9, nfi-1, ttc-7, ZK524.4, mus-101, mut-7, sax-2,
R05D3.12, depd-5, tpp-2, gei-17, sep-1, top-3B, atl-1, rme-2, sinh-1, spt-16, unc-40, gpa-16, soap-1, tlk-1, rpn-1, mel-28, hcp-4, rde-1, ani-1, prg-1, dhc-1, atm-1, athp-2, him-17, scc-2,
apc-1, nop-1, smc-4, natc-1, acly-2, pmr-1, cyp-31A3, apc-17, tim-1, npp-21, aspm-1, luc-7L3, npp-14, cyld-1, dna-2, rtel-1, mre-11, xpf-1, imb-2, alkb-8, rcor-1, par-4, hcp-2, Y54E10A.11, icp-1
